Organism: Sus scrofa
Source: Gene Ontology annotations
Aspect: molecular function
Further genes annotated only to more specific terms: 642
Evidence codes: IBA biological aspect of ancestor; IEA electronic annotation

Genes annotated directly (2):
- LDAH (lipid droplet associated hydrolase): enables, IBA
- PGAP3 (post-GPI attachment to proteins phospholipase 3): enables, IBA; IEA

Genes annotated directly: enables, IEA (25):
A0A286ZV92, ASPA, DBR1, ENDOV, ERCC5, ESD, EXO1, FAN1, FEN1, LIPA, LIPM, LIPN, LYPLA1, LYPLA2, LYPLAL1, MATCAP2, NOCT, NOTUM, NT5E, PGAP1, PLB1, PTER, TATDN1, TATDN2, TATDN3

GO term: hydrolase activity, acting on ester bonds
Catalysis of the hydrolysis of any ester bond.
Identifier: GO:0016788
Synonyms: esterase activity
Parent terms: is a hydrolase activity
Child terms with annotated genes: single-stranded DNA endonuclease activity (11); ribonuclease MRP activity (1); exonuclease activity (92); sulfuric ester hydrolase activity (17); lipase activity (116); thiolester hydrolase activity (46); DNA endonuclease activity, producing 5'-phosphomonoesters (12); DNA endonuclease activity, producing 3'-phosphomonoesters (8); RNA endonuclease activity producing 5'-phosphomonoesters, hydrolytic mechanism (30); double-stranded RNA-specific ribonuclease activity (3); deoxyribonuclease (pyrimidine dimer) activity (2); phosphoric ester hydrolase activity (352); flap endonuclease activity (7); carboxylic ester hydrolase activity (128); N-acetyltaurine hydrolase activity (1); double-stranded DNA endonuclease activity (1)
